brainstem development (GO:0003360)
Homo sapiens, miEAA, GO Annotations indirect mature

microRNAs (65):
hsa-miR-550b-3p, hsa-miR-6848-3p, hsa-miR-502-3p, hsa-miR-1237-3p, hsa-miR-1248, hsa-miR-5011-3p, hsa-miR-323a-3p, hsa-miR-23a-3p, hsa-miR-9-3p, hsa-miR-26b-5p, hsa-miR-181c-5p, hsa-miR-429, hsa-miR-6833-3p, hsa-miR-6831-3p, hsa-miR-6507-5p, hsa-miR-139-3p, hsa-miR-130b-5p, hsa-miR-7-1-3p, hsa-miR-3654, hsa-miR-4753-3p, hsa-miR-153-5p, hsa-miR-6817-3p, hsa-miR-7110-3p, hsa-miR-4666b, hsa-miR-6843-3p,
hsa-miR-148b-3p, hsa-miR-192-5p, hsa-miR-6758-3p, hsa-miR-6128, hsa-miR-23b-3p, hsa-miR-4272, hsa-miR-6504-3p, hsa-miR-4768-5p, hsa-miR-223-5p, hsa-miR-6867-5p, hsa-miR-1324, hsa-miR-1243, hsa-miR-5011-5p, hsa-miR-181b-5p, hsa-miR-5003-3p, hsa-miR-190a-3p, hsa-miR-4262, hsa-miR-200c-3p, hsa-miR-200b-3p, hsa-miR-548at-5p, hsa-miR-8066, hsa-miR-942-5p, hsa-miR-501-3p, hsa-miR-574-5p, hsa-miR-23c,
hsa-miR-181d-5p, hsa-miR-181a-5p, hsa-miR-6873-3p, hsa-miR-6083, hsa-miR-7109-3p, hsa-miR-6809-3p, hsa-miR-543, hsa-miR-1250-3p, hsa-miR-4797-5p, hsa-miR-6718-5p, hsa-miR-1277-5p, hsa-miR-203b-5p, hsa-miR-6501-3p, hsa-miR-130a-5p, hsa-miR-7-2-3p
